# PLB985-haematopoietic and lymphoid tissue

Organism: Homo sapiens
Source: Enrichr library Achilles fitness
Set type: genes whose shRNA knockdown changes the fitness of a cancer cell line more than in other lines
Resource: http://www.broadinstitute.org/achilles

Fitness increased (117):
ACHE, ACTR3, AMY2B, ANXA8, APLP1, ARHGEF25, ARID1B, ATRX, ATXN10, AUP1, BLOC1S1, BMP15, CABLES1, CALML4, CALML5, CCL26, CIB2, CLDN14, CLEC2D, CTSG, CXCL11, CXCR6, CYB5A, CYP21A1P, CYP21A2,
DCTN1, DDB2, DDIT4, DDX46, DSTYK, DUS3L, EFEMP2, ENC1, ERCC1, EXOSC1, FCGBP, FGF13, GATA6, GH1, GLE1, GLP1R, GLYCTK, GNAQ, GRB10, GUSBP4, H3C10, H3C7, HAUS1, HDAC7, HIF1A,
HIVEP1, HMSD, HPS6, HRH2, HS6ST3, HSDL2, IGF2, IGSF8, KRTAP10-5, LILRB1, LYVE1, MAB21L2, MBD3, MSMO1, MYL7, NDUFA11, NDUFC2-KCTD14, NODAL, NOTCH1, OR10J1, P3H2, PDCD1, PKD2, POLD1, PPP1R12B,
PPP1R1A, PPP1R3A, PRKAR2A, PSMB5, QSOX1, RAB11FIP3, RAB28, RAB34, RAB35, RAD23A, RARA, RASL10A, RBM26, RGS11, RHOG, RIOK1, RNF168, SLC45A2, SLU7, SMS, SNHG29, SPATS2L, SPI1, SRP9, ST8SIA1,
SULT1C4, SYNJ2, TCF3, TMPRSS11D, TNPO1, TRAFD1, TRIM33, UBE3B, UMODL1, VPS29, WTAP, ZNF230, ZNF345, ZNF358, ZNF398, ZNF624, ZNF787

Fitness decreased (199):
ACKR3, ACTC1, ADAM12, ADK, ADPGK, AIRE, AKR7A2P1, AP3M2, APPBP2, ARF5, ATP10A, ATP5F1C, AXL, BAG4, BCR, BIRC5, BST2, CAMKV, CAPN12, CARS1, CCND3, CCT5, CD1C, CD72, CDK13,
CDKL3, CDS1, CENPF, CETP, CHRNB2, CIB4, CLCA1, CLSTN2, CLXN, CNGA1, COPA, COX4I1, CPNE3, CRYBB2, CTSC, CYBA, CYLD, CYP2R1, D2HGDH, DLST, DNAI1, DYNLL1, EBAG9, EBF1, EPCAM,
ERI1, ERP44, EXOSC4, F2, F2RL1, FABP1, FAHD1, FBH1, FBXL20, FBXO9, FGD1, FMNL1, FN3K, GABRR3, GLP2R, GLRX2, GNPTAB, GPR143, GPR15, GPR151, GPR19, GYS2, HADHB, HDAC8, HEY2,
HNF4G, HNRNPH3, HSPA14, HSPA8, IFNA8, IGF2R, IKZF2, IKZF4, INSM2, JOSD1, KRT3, KRT4, KRT6A, KRT6C, L3MBTL4, LY75, LYAR, LYPLA1, MAP3K8, MAP6, MAPK1, MAPK14, MAX, MED1, MED19,
METTL14, MFNG, MGAT2, MGP, MLKL, MTCH2, MTHFD1, MYB, NAAA, NCOR1, NDUFB3, NGF, NRAS, NSMCE1, OR1N2, OR1S2, OSGEP, PADI3, PCDHGA5, PCGF6, PDCL, PDE4DIP, PGLS, PHLPP1, PLA2G6,
PLSCR4, PMS2, PNLIPRP1, PNP, POLR2B, POM121, POP5, PPP1R3F, PPP4R1, PSMA7, PSMB6, PSME1, PTGR1, PTRH2, PYROXD1, RAB15, RABIF, RAF1, RBKS, RING1, ROBO3, RPL22, RSAD1, RYK, RYR2,
SCN11A, SENP5, SHC4, SLC25A40, SLC35E2B, SLC51B, SLC5A9, SLC6A20, SLCO4A1, SLITRK4, SMC1A, SMU1, SOCS6, SRSF3, SSTR1, STK17A, STRN4, SYNCRIP, TACC3, TAF1A, TAF8, TBC1D2B, TCEA3, TDRD9, TFRC,
TLR4, TMPRSS13, TOM1, TWF1, TWNK, UBC, UBE3A, UHMK1, ULBP1, VPS11, WDR90, YME1L1, YPEL2, YWHAB, ZBTB25, ZEB2, ZNF100, ZNF208, ZNF443, ZNF672, ZNF79, ZNF799, ZNF93, ZSCAN31
